GO term: glycerol catabolic process
Species: Canis lupus familiaris
Database: Gene Ontology annotations
Description: The chemical reactions and pathways resulting in the breakdown of glycerol, 1,2,3-propanetriol, a sweet, hygroscopic, viscous liquid, widely distributed in nature as a constituent of many lipids.
Identifier: GO:0019563
Synonyms: glycerol breakdown; glycerol catabolism; glycerol degradation
Parent terms: is a glycerol metabolic process; is a alditol catabolic process
Aspect: biological process
Evidence codes: IBA biological aspect of ancestor; IEA electronic annotation

Genes annotated directly (1):
- TKFC (triokinase and FMN cyclase): involved in, IBA; IEA

Genes annotated directly: involved in, IEA (4):
- GK (glycerol kinase)
- GK2 (glycerol kinase 2)
- GK5 (glycerol kinase 5)
- TPI1 (triosephosphate isomerase 1)
